Takayasu's arteritis
Homo sapiens, DISEASES (Jensen lab), experiments channel; confidence from 1 to 5

A vasculitis that involves inflammation of the aorta that carries blood from the heart to the rest of the body.

Identifier: DOID:2508
Synonyms: aortic arch arteritis; aortitis syndrome; idiopathic aortitis; pulseless disease; Takayasu's disease; Takayasu arteritis
Parent terms: is a Aortic Arch Syndromes; is a Arteritis; is a vascular skin disease

Genes annotated directly: confidence 1, TIGA (49):
- PPP1R11 (protein phosphatase 1 regulatory inhibitor subunit 11)
- NDUFA3 (NADH:ubiquinone oxidoreductase subunit A3)
- CCNB1IP1 (cyclin B1 interacting protein 1)
- PRRT4 (proline rich transmembrane protein 4)
- MBOAT7 (membrane bound acylglycerophosphatidylinositol O-acyltransferase MBOAT7)
- HSPA1L (heat shock protein family A (Hsp70) member 1 like)
- LILRB3 (leukocyte immunoglobulin like receptor B3)
- LILRA4 (leukocyte immunoglobulin like receptor A4)
- DUSP22 (dual specificity phosphatase 22)
- AKAP9 (A-kinase anchoring protein 9)
- LILRA6 (leukocyte immunoglobulin like receptor A6)
- MUC22 (mucin 22)
- LILRB5 (leukocyte immunoglobulin like receptor B5)
- HLA-DQA1 (major histocompatibility complex, class II, DQ alpha 1)
- PARP2 (poly(ADP-ribose) polymerase 2)
- APEX1 (apurinic/apyrimidinic endodeoxyribonuclease 1)
- LEP (leptin)
- IL6 (interleukin 6)
- NEU1 (neuraminidase 1)
- RNASE10 (ribonuclease A family member 10 (inactive))
- HSPA1B (heat shock protein family A (Hsp70) member 1B)
- IMPDH1 (inosine monophosphate dehydrogenase 1)
- HLA-C (major histocompatibility complex, class I, C)
- LILRB2 (leukocyte immunoglobulin like receptor B2)
- BRWD1 (bromodomain and WD repeat domain containing 1)
- RNF39 (ring finger protein 39)
- POLR1H (RNA polymerase I subunit H)
- RPS9 (ribosomal protein S9)
- OSGEP (O-sialoglycoprotein endopeptidase)
- MCCD1 (mitochondrial coiled-coil domain 1)
- TMC4 (transmembrane channel like 4)
- TOMM7 (translocase of outer mitochondrial membrane 7)
- LENG1 (leukocyte receptor cluster member 1)
- MTERF1 (mitochondrial transcription termination factor 1)
- STEAP1B (STEAP family member 1B)
- TFPT (TCF3 fusion partner)
- RBM28 (RNA binding motif protein 28)
- SLC44A4 (solute carrier family 44 member 4)
- PRPF31 (pre-mRNA processing factor 31)
- HSPA1A (heat shock protein family A (Hsp70) member 1A)
- TEP1 (telomerase associated protein 1)
- PNP (purine nucleoside phosphorylase)
- TSEN34 (tRNA splicing endonuclease subunit 34)
- LAIR1 (leukocyte associated immunoglobulin like receptor 1)
- PSMG1 (proteasome assembly chaperone 1)
- KLHL33 (kelch like family member 33)
- PIP4P1 (phosphatidylinositol-4,5-bisphosphate 4-phosphatase 1)
- CNOT3 (CCR4-NOT transcription complex subunit 3)
- LILRA5 (leukocyte immunoglobulin like receptor A5)

Genes annotated directly: confidence 2, TIGA (67):
- TRIM26 (tripartite motif containing 26)
- TRIM10 (tripartite motif containing 10)
- FCGR2A (Fc gamma receptor IIa)
- SAPCD1 (suppressor APC domain containing 1)
- TAP2 (transporter 2, ATP binding cassette subfamily B member)
- MSH5 (mutS homolog 5)
- NCR3 (natural cytotoxicity triggering receptor 3)
- PSORS1C2 (psoriasis susceptibility 1 candidate 2)
- CCHCR1 (coiled-coil alpha-helical rod protein 1)
- HLA-B (major histocompatibility complex, class I, B)
- TRIM40 (tripartite motif containing 40)
- DDAH2 (DDAH family member 2, ADMA-independent)
- AGER (advanced glycosylation end-product specific receptor)
- STMN4 (stathmin 4)
- LSM2 (LSM2 homolog, U6 small nuclear RNA and mRNA degradation associated)
- RNF5 (ring finger protein 5)
- CLIC1 (CLIC family member 1)
- TNXB (tenascin XB)
- GPANK1 (G-patch domain and ankyrin repeats 1)
- GPSM3 (G protein signaling modulator 3)
- VARS1 (valyl-tRNA synthetase 1)
- PSMB9 (proteasome 20S subunit beta 9)
- PTK2B (protein tyrosine kinase 2 beta)
- HSPA6 (heat shock protein family A (Hsp70) member 6)
- POU5F1 (POU class 5 homeobox 1)
- DDX39B (DExD-box helicase 39B)
- ABHD16A (abhydrolase domain containing 16A, phospholipase)
- C6orf47 (chromosome 6 open reading frame 47)
- ATP6V1G2 (ATPase H+ transporting V1 subunit G2)
- PSORS1C1 (psoriasis susceptibility 1 candidate 1)
- PPT2 (palmitoyl-protein thioesterase 2)
- C6orf15 (chromosome 6 open reading frame 15)
- LY6G6C (lymphocyte antigen 6 family member G6C)
- AGPAT1 (1-acylglycerol-3-phosphate O-acyltransferase 1)
- PRRT1 (proline rich transmembrane protein 1)
- MPIG6B (megakaryocyte and platelet inhibitory receptor G6b)
- HLA-DOB (major histocompatibility complex, class II, DO beta)
- HLA-DQB2 (major histocompatibility complex, class II, DQ beta 2)
- TRIM35 (tripartite motif containing 35)
- LY6G5B (lymphocyte antigen 6 family member G5B)
- HLA-DQA2 (major histocompatibility complex, class II, DQ alpha 2)
- TRIM31 (tripartite motif containing 31)
- VWA7 (von Willebrand factor A domain containing 7)
- PBX2 (PBX homeobox 2)
- NOTCH4 (notch receptor 4)
- PSMB8 (proteasome 20S subunit beta 8)
- ATF6B (activating transcription factor 6 beta)
- LY6G5C (lymphocyte antigen 6 family member G5C)
- TAP1 (transporter 1, ATP binding cassette subfamily B member)
- LY6G6F (lymphocyte antigen 6 family member G6F)
- APOM (apolipoprotein M)
- FCGR3A (Fc gamma receptor IIIa)
- LST1 (leukocyte specific transcript 1)
- TRIM15 (tripartite motif containing 15)
- BAG6 (BAG cochaperone 6)
- EGFL8 (EGF like domain multiple 8)
- LY6G6D (lymphocyte antigen 6 family member G6D)
- CSNK2B (casein kinase 2 beta)
- PRRC2A (proline rich coiled-coil 2A)
- NFKBIL1 (NFKB inhibitor like 1)
- LTA (lymphotoxin alpha)
- LTB (lymphotoxin beta)
- FKBPL (FKBP prolyl isomerase like)
- FCGR3B (Fc gamma receptor IIIb)
- TCF19 (transcription factor 19)
- AIF1 (allograft inflammatory factor 1)
- TNF (tumor necrosis factor)
